Organism: Caenorhabditis elegans
Source: Gene Ontology annotations
Aspect: molecular function
Evidence codes: IPI physical interaction

Genes annotated directly (1):
- lin-28 (Protein lin-28): enables, IPI with let-7 PMID:9054503

GO term: pre-miRNA binding
Binding to a precursor microRNA (pre-miRNA) transcript, a stem-loop-containing precursor of microRNA.
Identifier: GO:0070883
Synonyms: pre-microRNA binding; precursor microRNA binding
Parent terms: is a RNA binding
